Organism: Xenopus laevis
Source: Alliance of Genome Resources disease annotations
Evidence codes: IEA electronic annotation

Associated genes (3):
- f5.L (coagulation factor V (proaccelerin, labile factor) L homeolog): implicated via orthology, IEA based on F5 (Hsa)
- proc.L (protein C, inactivator of coagulation factors Va and VIIIa L homeolog): implicated via orthology, IEA based on PROC (Hsa)
- proc.S (protein C, inactivator of coagulation factors Va and VIIIa S homeolog): implicated via orthology, IEA based on PROC (Hsa)

Disease: thrombophilia due to activated protein C resistance
A thrombophilia characterized by resistance of F5 to cleavage and inactivation and increased tendency for thrombosis that has material basis in heterozygous mutation in F5 on chromosome 1q24.2.
Identifier: DOID:0111902
Synonyms: activated protein C resistance; APC resistance; Apc Resistance, Leiden Type; Factor V Leiden Thrombophilia; Hereditary Resistance To Activated Protein C; PCCF DEFICIENCY
Parent terms: is a autosomal dominant disease; is a thrombophilia; is a Inherited Blood Coagulation Disease; is a Coagulation Protein Disorders
